# GO0048170 positive regulation of long term neuronal synaptic plasticity

Organism: Rattus norvegicus
Source: miEAA, miRWalk GO mature

microRNAs (4):
rno-let-7d-5p, rno-miR-124-3p, rno-miR-134-5p, rno-miR-376b-5p
